Organism: Homo sapiens
Source: miEAA, NPInter precursor

microRNAs (1):
- hsa-mir-421

microRNA set: NONHSAG030400
